PMC3593087 F3
Homo sapiens, Enrichr library PFOCR Pathways 2023

Study: PMC3593087
Set type: genes read from a pathway figure of a published paper
Resource: https://pfocr.wikipathways.org/

Genes (20):
ALK APC BMP2 DMP1 GRB2 IBSP IGF1 IRS1 LRP6 MMP13 MMP9 PHEX PTEN RUNX2 SMAD1 SMAD4 SMAD5 TF TRF VDR
